Organism: Homo sapiens
Source: Harmonizome dataset Pathway Commons Protein-Protein Interactions
Set type: interacting protein
Association: protein-protein associations from low-throughput or high-throughput protein-protein interaction data
Measurement: association by data aggregation

Genes (8):
- APP (amyloid beta precursor protein)
- HK2 (hexokinase 2)
- SUMO2 (small ubiquitin like modifier 2)
- NRF1 (nuclear respiratory factor 1)
- RPL11 (ribosomal protein L11)
- UBE2L3 (ubiquitin conjugating enzyme E2 L3)
- TSC2 (TSC complex subunit 2)
- UBC (ubiquitin C)

Gene set: C12orf5
TP53 induced glycolysis regulatory phosphatase. This gene is regulated as part of the p53 tumor suppressor pathway and encodes a protein with sequence similarity to the bisphosphate domain of the glycolytic enzyme that degrades fructose-2,6-bisphosphate. The protein functions by blocking glycolysis and directing the pathway into the pentose phosphate shunt. Expression of this protein also protects cells from DNA damaging reactive oxygen species and provides some protection from DNA damage-induced apoptosis. The 12p13.32 region that includes this gene is paralogous to the 11q13.3 region. [provided by RefSeq, Jul 2008] (NCBI Entrez Gene Database, 57103)
Link: http://www.ncbi.nlm.nih.gov/gene/57103
